Organism: Rattus norvegicus
Source: Gene Ontology annotations
Aspect: biological process
Evidence codes: IDA direct assay; IEA electronic annotation; ISO sequence orthology; ISS sequence or structural similarity

Genes annotated directly (3):
- Kcnk10 (potassium two pore domain channel subfamily K member 10): involved in, ISS; ISO
- Kcnk2 (potassium two pore domain channel subfamily K member 2): involved in, IDA PMID:26919430
- Kcnk4 (potassium two pore domain channel subfamily K member 4): involved in, ISS; IEA; ISO

GO term: cellular response to arachidonate
Any process that results in a change in state or activity of a cell (in terms of movement, secretion, enzyme production, gene expression, etc.) as a result of an arachidonic acid stimulus.
Identifier: GO:1904551
Synonyms: cellular response to arachidonic acid
Parent terms: is a cellular response to fatty acid; is a response to arachidonate
